Set: membrane-bounded vesicle (part 1 of 2)
Species: Homo sapiens
Database: Harmonizome dataset COMPARTMENTS Curated Protein Localization Evidence Scores
Description: Any small, fluid-filled, spherical organelle enclosed by a lipid bilayer. (Gene Ontology, GO_0031988)
Set type: cellular component
Association: protein-cellular component associations by integrating evidence from manual literature curation
Measurement: association by literature curation

Genes (3286):
SPPL3, ITGA4, ITGAV, ITGAM, IGF2R, ART3, UPK2, CFH, CFI, CFD, CFB, PRKAR2A, PRKAR2B, ITGA2B, SPG21, CHMP5, ALPL, VMO1, NPC2, DAG1, GGA2, PSMB2, MB, SLC18A2, SLC18A1,
SLC17A5, ITCH, CHMP4B, SYT1, SYT4, SYT7, IGKV1-17, SYP, SMPD1, ENO1, ENO3, LRRN4, DNPH1, PPT1, ADAM10, ADAM15, PCSK2, PCSK1, FAM151A, PGLS, VPS28, TMC5, LAMB1, LAMB2, ADSS2,
CPN2, KRT31, KRT32, KRT35, KRT37, KRT36, TIMP1, CLINT1, C4B, AHRR, MACROH2A2, OPTN, BHMT, FTL, PLA2G2A, CYFIP1, CYFIP2, REG1A, REG1B, IGKV2-30, SERPINB9, SERPINB8, SERPINB1, SERPINB6, GPR143,
RIN3, GLIPR2, ACTN2, ACTN1, ACTN4, EZR, RAB6B, GDI2, KLHL12, QPCT, GPHRB, GPHRA, LGMN, ACTR3B, KRT33B, APEH, STOM, PBLD, ORM1, ORM2, GCHFR, CALY, RAB27A, RAB27B, DCXR,
PAM, FLRT2, AKR7A2, AKR7A3, CAB39, DEFA1B, BLOC1S6, OCA2, YBX1, AP1S1, UBA52, NID2, NID1, IGLL5, HSPD1, ATP10B, WWP2, WWP1, TPI1, PRTN3, CTSH, CTSL, CTSA, CTSB, CTSC,
CTSD, CTSG, CTSZ, UBA1, GNS, TMEM33, LYZ, LYN, CRHBP, USP6NL, USP14, RETN, VWF, SI, DEFA3, DEFA1, GSTA5, GSTA1, GSTA2, GSTA3, PROS1, GDPD3, BASP1, YWHAQ, YWHAH,
YWHAB, YWHAG, YWHAE, PLD3, PPIC, PPIB, PPIA, PIP, TF, IGKV3-11, ZFYVE21, BROX, MXRA8, ITGB1, ITGB3, ITGB5, RAN, FGG, FGA, FGB, CEL, ABCB1, ABCB4, HERC3, LRP2,
C8A, C8B, C8G, PTPN23, SERPINI1, SERPINI2, TOM1L2, LRRC15, PEF1, PRPH, MUC4, CRISPLD2, CRISPLD1, KLK2, KLK3, KLK5, KLK7, COPS4, COPS5, FAM168B, UGDH, GALNS, ENO2, GLO1, COL1A2,
CEMIP, LACRT, COL6A1, KLK11, EMILIN1, P2RX4, DENND1A, DST, CAPZA2, CAPZA1, CPVL, PCDH12, VPS53, CHI3L1, SEC14L3, SEC14L2, KRT6C, KRT6A, COMP, COMT, LTA4H, AKR1B1, DSC2, DSC1, SOD2,
SOD3, SOD1, VWA1, ISLR, SERPINA3, SERPINA4, SERPINA5, SERPINA6, PPIAL4A, HCK, DAB2, RAB5C, RAB5B, OSCAR, FCHO2, TMBIM1, GLG1, ENTPD2, PROCR, STAMBP, SMR3B, SNX33, RNASET2, PEBP1, PEBP4,
CD248, APOC3, PGK2, PGK1, CDH11, CDH13, CDH15, CREG1, CDH16, PCMT1, CPA3, NPHS2, TMED7, TMED2, BAIAP2L2, BAIAP2L1, TMED9, HNRNPK, FASN, HNRNPM, CD55, CD59, H4C3, H4C2, H4C1,
H4C6, H4C5, H4C4, H4C12, H4C11, H4C9, H4C8, H4C13, OTUB1, HSPG2, HPX, HPN, FBP1, EEF1G, ADAM9, IGFALS, SEBOX, TBC1D10A, IGHG4, IGHG1, IGHG2, IGHG3, BPIFB2, ACO1, WFDC2,
TMEM67, PHETA2, PHETA1, ITM2B, VPS25, PHGDH, F12, LCN2, CDHR2, CDHR5, RAB22A, GLOD4, QDPR, HSPA1B, HSPA1A, CLTCL1, CRTAC1, CXCR4, PRSS8, MAT2B, KNL1, AQP2, ACTC1, FTH1, S100A11,
CACNA2D1, TNXB, GSTT2B, KRT38, ZNRF2, FLNA, PLBD2, TUBB, CST6, GP5, GP6, GP2, MAN1A1, ATIC, MAN2A1, SLURP1, SYN3, COL18A1, PTTG1IP, PLAU, PLAA, B2M, PSAP, PHLDA1, RBMXL1,
PNP, IGFBP2, IGFBP7, CLIC1, AP2A1, PPIAL4C, OCRL, ARHGAP21, IGLV1-51, PLSCR1, SLA2, PRKACA, PRKACB, GNA14, GNA13, GNA11, MFGE8, SEMG1, SEMG2, TMEM132A, ACRV1, ATP6V0A1, ATP5F1A, NANS, BDH2,
KRT3, KRT2, KRT1, KRT7, KRT9, KRT8, SPTBN4, CHMP2B, CHMP2A, H2AZ2, H2AX, MACROH2A1, H2AZ1, PEDS1-UBE2V1, H2AJ, BAIAP2, GP1BA, GLB1, EDIL3, UBE2D2, UBE2D3, APOD, APOE, APOB, APOH,
LGALS3BP, HP, ECE2, AXL, PMP2, TTYH3, DES, ACE, ATP5F1B, NHERF2, NHERF1, CPM, CPE, CPQ, KRT13, KRT10, PLA2G4A, ALDH1L2, ALDH1L1, GNG7, GNG4, SERPIND1, OMD, HIP1, B4GALT1,
SULT2B1, PPP2R1B, HSPB1, CSPG4, CSPG5, PEDS1, SCGB1A1, ALAD, ELANE, PDCD10, IGKC, ACLY, ARL15, DMTN, ACTR1B, ACTR1A, CD177, DMBT1, PDGFRB, QSOX1, AGRN, CANX, PTPA, PTGDS, C1RL,
MME, ALOX15B, SLC24A5, ENDOD1, GPER1, ERP29, ARHGEF2, ADIRF, RHBG, AHCY, EPX, RAB8B, RAB8A, SCPEP1, NME2P1, CMPK1, PIK3C2A, ACTR3C, AP1S2, AP1S3, POTEJ, POTEI, POTEF, SFN, ACTB,
MGAT1, MGAT5, MMP9, MMP7, SHMT1, WARS1, MAN2B2, MAN2B1, FSTL1, UBB, UBC, AKR1A1, H2AC25, HSP90AB2P, VCAM1, APRT, AQP1, LCP1, SMAGP, PKM, NAPRT, LAMP3, LAMP2, LAMP1, ASAH1,
CETP, BCAS1, PABPC1L, CD81, CD86, RTN4RL1, RTN4RL2, TICAM2, FES, SEC31B, SEC31A, SYTL1, SYTL2, VOPP1, TKT, CIB1, ATP6V0D1, ARRB2, ARRB1, GPNMB, PSMA2, PSMA1, PSMA7, PSMA8, MEGF8,
GSTP1, CAPZB, GSTO1, TTC38, TGM2, TGM4, RALB, RALA, SGSH, CNST, VPS37D, VPS37C, VPS37B, GUCA2B, COL12A1, CBR1, ANXA1, ANXA3, ANXA2, ANXA5, ANXA4, ANXA7, ANXA6, PYGB, PYGL,
PYGM, PGM1, PGM2, SHBG, VPS36, NEDD4L, THY1, ANGPTL6, ANGPTL2, MMP14, GPRC5A, GPRC5C, AHSG, PFN1, IL33, AZU1, GATM, GNB4, GNB1, GNB3, GNB2, IGKV2-28, IL18BP, RPE, RP2,
SERPINC1, CLN5, CLN3, DTNBP1, FLNB, SIAE, PXDN, NPEPPS, RAB7A, EFEMP1, EFEMP2, TXN, ANPEP, GGH, PGAP6, PRCP, DDAH1, DDAH2, GALNT7, KIF12, NAGLU, SELENBP1, COPB1, COPB2, SNX17,
SNX18, ICAM1, CTDSP1, NUMB, SPINT1, APOA1, SPARC, DBI, DBH, PRG2, PRDX6, PRDX5, PRDX2, PRDX1, AP3S1, MMRN2, CSTB, CD38, UEVLD, SORD, FCGR3A, FCGR3B, ALDH1A1, ALDH1A3, RBP4,
CHTF8, GPRC5B, FAT4, RHOJ, RHOG, ESD, NPR3, NRSN1, HRG, IGHA2, IGHA1, TLN1, PROM2, RNASE1, RNASE2, ECPAS, NKD2, DGKD, TXNDC17, CNDP2, BLOC1S5, VEGFA, BLOC1S3, FLOT1, FLOT2,
PLA2G15, FOLH1, APPBP2, COTL1, EPHB4, LYPLA1, SPAG9, GAD1, GOPC, STEAP2, STEAP4, ABCA3, SPON2, SCN8A, IGLC1, IGLC3, ITIH1, ITIH3, ITIH2, ITIH4, GMPPA, TPP1, MYL6, PALS1, SPACA7,
SPACA3, GSTT2, LDHC, CAND1, ASS1, SPX, SPR, SPPL2A, SPPL2B, GRN, AFTPH, ATP1A1, TMC4, UBE2NL, DENND4C, RAC2, RAC3, RAC1, VCP, CLCN3, MYO1D, MYO1C, LGALS3, LGALS1, JCHAIN,
RASSF9, CAP1, CAPG, MPO, MPI, ADH5, IL6ST, HSP90B1, PPP1R7, ACAT1, ACAT2, BHMT2, B3GNT1, B3GNT8, FN1, KRT75, KRT74, KRT77, KRT76, KRT71, KRT73, KRT72, KRT79, NT5C, NT5E,
GNAQ, GNAS, GNAL, AGFG1, TREML1, SLC44A2, SLC44A4, C1R, HBB, HBZ, ACTR3, ACTR2, IDUA, NAPB, NAPA, COL15A1, S100A9, S100A8, GNG12, SEC24D, SEC24C, PMEL, COPZ1, COPZ2, LUM,
STX3, STX4, STX6, BRCA2, TFRC, COPG2, SMS, SMO, RTN4R, F2, MON2, F9, CHL1, ACT, A1BG, IGHM, DAB2IP, KLKB1, CPB2, CR1, GPD1L, CD63, PSCA, DNASE1, G6PD,
PPIAL4D, SERPINF1, SERPINF2, SREBF2, SREBF1, CUBN, MINPP1, GANAB, SPP1, MYL6B, RAB2A, RAB2B, RAB20, RAB21, RAB23, RAB25, NQO2, ARRDC1, YKT6, TOR1A, CCT6A, CANT1, GBA1, GAPDH, SLC3A2,
H4C16, ABHD14A, PLPP1, GPI, PPT2, SARS1, EPS8, SFTPD, CA4, FGFR2, FGFR3, FGFR1, AP2S1, UBE2N, HDHD2, EIF6, SUSD2, PATJ, C16orf89, SLC5A10, SDCBP, DNASE2, MITD1, GPLD1, SLC39A2,
SLC39A4, CAT, ARSA, ARSB, HEXA, CA1, HEXB, RBMX, OGN, FBLN1, FBLN5, SEMA5A, VAMP3, VAMP2, TGFBI, CRYL1, SEC13, CORO1B, CORO1A, WASF2, WASF3, YWHAZ, PAPPA2, NAGA, FOLH1B,
CARTPT, SNAP23, CCT2, CCT3, CCT4, UBE2V2, LBP, ATP1B1, SNX6, SNX5, FABP4, FABP5, FABP3, PGAM1, AKR1C1, GABRA2, IGLV3-19, NEU1, OPRL1, SLC30A5, TUBB6, TUBB1, SH3BGRL3, OLFM4, LRG1,
MSN, LILRB4, CDC42, TYRP1, FETUB, EPHX2, APOA4, APOA2, LYVE1, NME1-NME2, TMEM198, IGKV2-40, HBA1, MUC5B, RAP2B, LRRC57, AP1M2, AP1M1, FAM3C, TUBB4B, MARCHF1, MARCHF8, IGKV1-5, NME1, NME2,
FREM2, GSTM2, GSTM3, DUSP16, FCGBP, ATP8A1, UMOD, AFM, AZGP1, CRISP3, SCARB2, NIBAN1, NIBAN2, DYNC1H1, VPS11, PZP, DDT, LAMC1, PCBD1, MDH2, MDH1, KRT28, KRT26, KRT27, KRT24,
KRT25, HYAL2, HYAL1, UNC13D, DPEP1, SERPINE1, C4A, TNK2, C11orf52, BKGD, KPNB1, HGD, BACE1, CILP, RAB10, RAB13, RAB14, RAB17, RAB1A, LMAN2L, NAXE, GAA, CPNE8, PON1, CPNE3,
CPNE2, UGP2, NECTIN2, NECTIN4, IFT74, EHD4, EHD1, SNX9, PDIA6, PDIA4, PDIA3, MUC1, CRB2, TSG101, FGL2, DIPK2A, SYBU, PGAM4, PGAM2, FABP1, AKR1C4, EPS8L1, EPS8L2, BTD, HSP90AA4P,
CAMP, TXNDC5, SPINK5, SPINK1, AKR1C3, H2AC17, H2AC16, H2AC13, H2AC12, H2AC15, H2AC14, H2AC8, H2AC7, H2AC11, H2AC1, H2AC6, H2AC4, RHOQ, CD14, ENPEP, RHOF, H4C15, H4C14, FUCA1, FUCA2,
SERPINA10, FIGNL1, CLU, KNG1, LMAN2, ACTG1, ACTG2, SNORA29, IDH2, IDH1, RAB9A, RAB9B, CUTA, BPGM, PI15, ROBO4, RNH1, SLC26A2, SLC26A4, HTT, PAICS, VTA1, AKR7L, CDH1, CILP2,
DOP1B, RACGAP1, SLC5A8, IGLV3-21, SEPTIN5, TOM1L1, MPST, ALDH7A1, FNBP1, NAPSA, WIPI1, ATP6V1A, MVP, ALB, NCALD, CD9, CD274, ABCC4, DNM1, DNM3, DNM2, CRYAB, UPK3A, LDHA, LDHB,
CFL2, CFL1, FOLR1, COL4A2, XPNPEP1, XPNPEP2, QPRT, CFHR3, H2AC18, H2AC19, SRI, PIGR, IGKV1-33, IGKV1-39, TALDO1, CRYZ, CRYM, OVGP1, DNAJC5, ATP6V1B1, ATP6V1B2, ATM, TAOK2, IGLV2-14, ARHGDIA,
HBA2, SMPDL3B, SMPDL3A, VPS4A, VPS4B, GBE1, CLTA, CLTC, CLTB, FLG, PCOLCE, CPNE9, CPNE1, CPNE7, CPNE6, CPNE5, CPNE4, ZDHHC17, EEF2, RILP, MTHFD1, ICA1, AP1B1, RAB4A, ATP6AP2,
SECTM1, RAB43, GGTLC2, NARS1, TOLLIP, NAMPT, IL15RA, GGT2P, GGT1, GGT6, PTPRS, PTPRG, PTPRD, PTPRJ, GGTLC3, APCS, LTBP2, AMY1C, MLPH, DEFB1, RAB11A, RAB11B, LCAT, RDX, PARK7,
GUSB, CLEC3B, AMBP, VIM, AP2M1, AGT, HPR, HMCN1, ARF3, ARF1, ARF6, ARF5, RAB11FIP1, RAB11FIP4, CLIP1, CD44, VMA21, GAS6, ACTA1, COL6A3, CKB, ICOSLG, ARHGAP1, ANXA11, LDHAL6A,
MAPKAP1, HSP90AB1, TRHDE, GRB2, ITFG1, CXCL12, PEPD, ACP1, ACP2, GLA, AMPH, ACP3, PRSS16, NAAA, VAT1, GGACT, SCYL2, SCYL1, STXBP1, STXBP3, STXBP2, RABEP1, TLR7, ADGRG1, GDF15,
MYH10, MYH11, PPP2R1A, PGD, DMXL2, MIF, RNPEP, PODXL, MC1R, SLC9A3, A2M, FAH, AMY2A, AMY2B, PCBP2, PCBP3, PCBP1, SEMA3C, TOM1, MYOC, MYOF, MYO6, EGF, SLC12A1, SLC12A3,
STK26, STK25, STK24, PSME2, MTSS1, GRHPR, FURIN, TAGLN2, GSS, GSR, GSN, PABPC1, PABPC3, C2CD5, PGLYRP2, PGLYRP1, VPS54, SAA4, SAA2, SAA1, ST3GAL6, C9, C3, C2, C7,
C6, C5, CP, PGA3, PGA4, NUCB1, ARPC3, ARPC2, LAP3, HID1, DDTL, PABPC1L2B, PABPC1L2A, FRK, PACSIN3, H2AC21, H2AC20, FASLG, ACE2, LTF, PROM1, CNTN1, IQGAP1, ZG16B, CST3,
GSTT1, KDR, MVB12A, MLANA, VPS33B, PICALM, KL, AMOT, ALDH9A1, DYSF, RPS27A, LAMA3, LAMA4, LAMA5, ABHD14B, BST1, SERPING1, SERPINA1, SERPINA7, TSPAN1, TSPAN6, TSPAN8, THBS4, THBS2, THBS1,
AP1G1, AP1G2, HSP90AA1, RAB37, RAB35, RAB34, RAB32, RAB31, RAB38, RAB3D, RAB3B, PDCD6IP, HSPA6, HSPA4, HSPA8, LIFR, GC, TTR, RPN1, NOSTRIN, GCA, PROZ, NUTF2, CYLC1, SDCBP2,
SNAPIN, VASN, MASP2, VDAC1, NEDD4, TMPRSS2, ANO6, HIP1R, MELTF, SLC1A5, SLC2A5, SLC2A4, SLC2A1, CEACAM1, CEACAM5, CEACAM8, ADD2, KRT84, DPP4, DPP7, GOT2, GOT1, AMY1A, AMY1B, CNP,
RHCG, ACTA2, HRNR, MGAM, TPT1, MYH9, CC2D1A, CAPN7, CAPN5, CAPN1, TKFC, MAN1C1, GM2A, GPX3, NTS, HPS4, HPS1, YIPF5, BGN, MYO5C, MYO5A, PLG, ALDOA, ALDOC, ALDOB,
GIPC1, CD2AP, IGKV3-20, ATRN, SELP, FBL, ITGA1, ITGA3, UFSP1, INKA1, ITGAL, ABAT, ZNF114, B3GAT3, CALM2, CALM3, CALM1, UPK1A, UPK1B, PTPN13, HLA-DQB1, HLA-DQB3, HLA-DQB2, MYDGF, CHMP3,
ENTPD6, LRRC26, MPDU1, GCNT3, LNPEP, ATP5F1C, NPC1, RAB3GAP1, SLC36A2, BTG2, PSMB9, PSMB8, PSMB7, PSMB6, PSMB5, PSMB4, PSMB3, PSMB1, VPS13D, VPS13C, BEX5, TMEM163, TMEM168, COL14A1, SELENOF,
TP53I3, SLC18A3, RAB33B, SLC17A6, SLC17A7, CHMP4A, CHMP4C, COBLL1, PPP3CC, RPL12, MTCH2, SYT2, TIAL1, MARCO, MTARC2, ANKFY1, GHITM, FKBP1A, ANKRD19P, EPB41L2, PCNA, HAGH, RPL13AP3, CDC37, MPHOSPH8,
MGP, ABI1, KRT34, ADCY1, SLC22A2, ACACA, MRGPRF, BPNT1, CLMP, MTM1, SERPINB3, SERPINB5, SERPINB4, ASXL1, HDDC2, HLA-B, HLA-A, HLA-G, HLA-F, EEF1AKMT1, RAB6A, NAPEPLD, NAT8, C19orf18, COX5A,
COX5B, TMEM256, TMEM254, SLC35F6, TRMT112, TSPAN15, TYR, PDXK, PDXP, SLK, RAPGEF3, POC1B, SNRPD3, SNRPD2, PLOD3, NKX6-1, KCTD12, TUBA1C, TUBA1B, TUBA1A, CHMP6, GPC1, GPC3, GPC4, ALDH3A2,
PSMD14, PSMD11, PSMD13, PSMD12, MYLK4, EEF1A1, MNDA, CALR, SPRR3, PFN2, PPA2, PPA1, SPAST, PAH, DCD, THRB, DCT, ARCN1, RILPL2, LYPD2, CD27, FAT2, FAT1, PSG4, LSM6,
GAMT, PLCD1, H1-4, H1-5, CKMT1A, CKMT1B, BLOC1S1, SLC38A1, FBN1, HNRNPA1, IGLL1, FUT2, SCRIB, CTSE, CTSF, CTSV, GLUL, ACOT11, ACOT13, MYO15A, NACA, PDGFC, VAV3, FERMT3, SYNGR2,
CRKL, UBAC1, FXR2, CHCHD3, RPL7A, HNMT, DEFA5, SPHKAP, KIFC3, HS6ST2, PLPBP, FCRL4, PDCD1LG2, CHST14, RFNG, GRIA4, SCNN1B, SCNN1A, RUSC2, NAA50, TPPP3, PI3, AMN, ARL1, ARL3,
ARL2, ARL6, RRM1, TH, TXNL1, IGKV3-15, SLC17A8, BBOX1, SLC4A4, SLC4A1, DCTN2, MXRA5, IGSF8, MOB1A, MOB1B, ITGB2, ITGB4, ITGB7, ITGB6, ITGB8, FGR, EXT2, MAOB, MESP2, SNCAIP,
HNRNPL, ABCB6, CD58, ANTXR1, MAP4, PLEKHF2, EPHA10, HLA-DQA1, HLA-DQA2, MSR1, MSRA, PDHB, TEKTL1, AARS1, FSHB, SIRPA, TRAPPC4, GLTP, GATD1, MUC7, ASTL, RELT, COPS8, COPS6, IGF2,
IGF1, CXADR, DYNLL1, CARHSP1, DNASE1L1, SFRP1, EPCAM, COL6A2, KLK12, KLK13, KLK14, PLLP, LRRK2, PLA1A, SNCG, TWSG1, CALB1, TUT4, PTGR1, PTGR2, DSP, SCARF1, DOCK2, LIN7A, LIN7C,
RPL37A, AP2B1, PCDH15, PVR, SH3GLB1, MYADM, TEKT3, SNED1, KRT6B, IL18, EFHD1, AEBP1, MS4A1, VWA2, NIT2, NIT1, MAPK3, MAPK1, CUZD1, ANP32E, ANP32B, MUC19, MUC16, MUC13, ZNF420,
CCDC180, NEDD8, RAB5A, RAB29, PNPO, RPS26, RPS25, RPS20, RPS28, RPS29, CHMP1A, MIEN1, ENTPD5, ENTPD1, KIF3B, KIF3A, SUCNR1, FAM209A, CNTLN, TMSB4X, CCDC25, UBE2G1, WDR1, ATP6V1E1, CYS1
